# D-glucuronate catabolic process

Organism: Pseudomonas aeruginosa PAO1
Source: Gene Ontology annotations
Aspect: biological process
Evidence codes: IBA biological aspect of ancestor

The chemical reactions and pathways resulting in the breakdown of D-glucuronate, the D-enantiomer of glucuronate.

Genes annotated directly (1):
- PA4636 (hypothetical protein): involved in, IBA

Identifier: GO:0042840
Synonyms: D-glucuronate breakdown; D-glucuronate catabolism; D-glucuronate degradation
Parent terms: is a glucuronate catabolic process
